Organism: Bos taurus
Source: Gene Ontology annotations
Aspect: biological process
Evidence codes: IEA electronic annotation; ISS sequence or structural similarity

Genes annotated directly (2):
- HOXA11 (homeobox A11): involved in, ISS; IEA
- SIX2 (SIX homeobox 2): involved in, IEA

GO term: mesodermal cell fate specification
The cell fate determination process in which a cell becomes capable of differentiating autonomously into a mesoderm cell in an environment that is neutral with respect to the developmental pathway; upon specification, the cell fate can be reversed.
Identifier: GO:0007501
Synonyms: mesoderm cell fate specification
Parent terms: is a cell fate specification; part of mesodermal cell fate commitment
